vesicle transport along actin filament
Mus musculus, Gene Ontology annotations

Movement of a vesicle along an actin filament, mediated by motor proteins.

Identifier: GO:0030050
Parent terms: is a actin filament-based movement; is a actin filament-based transport; is a vesicle cytoskeletal trafficking
Aspect: biological process
Evidence codes: IDA direct assay; ISO sequence orthology; ISS sequence or structural similarity; TAS traceable author statement

Genes annotated directly (6):
- Fnbp1l (formin binding protein 1-like): involved in, ISO
- Actn4 (actinin alpha 4): involved in, ISO
- Wasl (WASP like actin nucleation promoting factor): involved in, ISS; ISO
- Myrip (myosin VIIA and Rab interacting protein): acts upstream of or within, TAS PMID:11964381
- Myo1c (myosin IC): acts upstream of or within, IDA PMID:12490950
- Myo5a (myosin VA): acts upstream of or within, TAS PMID:11706052 | involved in, ISO
